# endonucleolytic cleavage in ITS1 to separate SSU-rRNA from 5.8S rRNA and LSU-rRNA from tricistronic rRNA transcript (SSU-rRNA, 5.8S rRNA, LSU-rRNA)

Organism: Xenopus tropicalis
Source: Gene Ontology annotations
Aspect: biological process
Evidence codes: IBA biological aspect of ancestor

Endonucleolytic cleavage between the SSU-rRNA and the 5.8S rRNA of an rRNA molecule originally produced as a tricistronic rRNA transcript that contained the Small SubUnit (SSU) rRNA, the 5.8S rRNA, and the Large SubUnit (LSU) rRNA, in that order, from 5' to 3' along the primary transcript.

Genes annotated directly: involved in, IBA (6):
- rpp40 (ribonuclease P/MRP 40kDa subunit)
- abt1 (activator of basal transcription 1)
- nop9 (NOP9 nucleolar protein)
- rps21 (ribosomal protein S21)
- rcl1 (RNA terminal phosphate cyclase-like 1)
- kri1 (KRI1 homolog)

Identifier: GO:0000447
Parent terms: is a endonucleolytic cleavage of tricistronic rRNA transcript (SSU-rRNA, 5.8S rRNA, LSU-rRNA); part of maturation of SSU-rRNA from tricistronic rRNA transcript (SSU-rRNA, 5.8S rRNA, LSU-rRNA); part of maturation of 5.8S rRNA from tricistronic rRNA transcript (SSU-rRNA, 5.8S rRNA, LSU-rRNA)
